Organism: Gallus gallus
Source: Gene Ontology annotations
Aspect: biological process
Evidence codes: IEA electronic annotation

Genes annotated directly (2):
- ARG2 (arginase 2): involved in, IEA
- TNFRSF21 (TNF receptor superfamily member 21): involved in, IEA

GO term: negative regulation of interleukin-13 production
Any process that stops, prevents, or reduces the frequency, rate, or extent of interleukin-13 production.
Identifier: GO:0032696
Synonyms: down regulation of interleukin-13 production; down-regulation of interleukin-13 production; downregulation of interleukin-13 production; negative regulation of IL-13 production
Parent terms: is a negative regulation of cytokine production; is a regulation of interleukin-13 production
Regulates: negatively regulates interleukin-13 production
